MRPL53 (Homo sapiens): relations recorded in curated interaction databases

MRPL53 interacts with ACAA1 (BioGRID) [PMID 22939629]; ACAD9 (BioGRID) [PMID 32877691]; ANKRD29 (IntAct/BioGRID) [PMID 32296183]; APP (BioGRID) [PMID 21832049]; ARHGEF16 (IntAct/BioGRID) [PMID 32203420]; ATAD3A (IntAct) [PMID 22453275]; AUH (BioGRID) [PMID 32877691]; AURKAIP1 (IntAct/BioGRID) [PMID 29568061, 32737313]; BABAM1 (IntAct/BioGRID) [PMID 19615732]; C1QBP (BioGRID) [PMID 32877691]; C8orf82 (BioGRID) [PMID 32877691]; CALM1 (BioGRID) [PMID 35271311]; CALM2 (BioGRID) [PMID 35271311]; CALM3 (BioGRID) [PMID 35271311]; CCDC90B (BioGRID) [PMID 32877691]; CHCHD1 (IntAct/BioGRID) [PMID 32737313, 32877691]; CIT (BioGRID) [PMID 31586073]; DAP3 (IntAct) [PMID 32737313]; DBT (BioGRID) [PMID 33961781]; DNAJA3 (BioGRID) [PMID 33957083]; DNAJC19 (BioGRID) [PMID 33957083]; ELOB (IntAct/BioGRID) [PMID 32296183]; EXD2 (BioGRID) [PMID 32877691]; FAM32A (BioGRID) [PMID 33961781]; FASTKD2 (BioGRID) [PMID 32877691].
MRPL53 interacts with FASTKD3 (BioGRID) [PMID 32877691]; FASTKD5 (BioGRID) [PMID 32877691]; FGFR3 (IntAct/BioGRID) [PMID 35384245]; GADD45GIP1 (IntAct/BioGRID) [PMID 25278503, 28892042, 32737313, 33961781]; GATD3 (BioGRID) [PMID 32296183, 32877691]; GFM1 (IntAct/BioGRID) [PMID 32737313, 32877691]; GFM2 (BioGRID) [PMID 32877691]; GRSF1 (BioGRID) [PMID 29395067]; GSC2 (IntAct/BioGRID) [PMID 32296183]; H1-2 (BioGRID) [PMID 33961781]; HERC2 (BioGRID) [PMID 33961781]; HINT2 (BioGRID) [PMID 32877691]; HNF4A (BIND) [PMID 14988562]; HNRNPH1 (IntAct/BioGRID) [PMID 32296183, 35271311]; HSCB (BioGRID) [PMID 33957083]; HSPD1 (IntAct/BioGRID) [PMID 29568061]; IKZF3 (IntAct/BioGRID) [PMID 25416956]; KIF20A (BioGRID) [PMID 31586073]; KIF2A (IntAct/BioGRID) [PMID 25416956, 32296183]; LARP7 (BioGRID) [PMID 29845934]; LRPPRC (BioGRID) [PMID 32877691]; LSM14A (BioGRID) [PMID 35271311]; MALSU1 (IntAct/BioGRID) [PMID 28892042, 33961781]; MCUB (BioGRID) [PMID 32877691]; MCUR1 (BioGRID) [PMID 32877691].
MRPL53 interacts with MDH2 (BioGRID) [PMID 32877691]; MEPCE (BioGRID) [PMID 29845934]; METTL15 (BioGRID) [PMID 32877691]; METTL17 (BioGRID) [PMID 32877691]; MIEF1 (IntAct) [PMID 28892042]; MPLKIP (BioGRID) [PMID 22939629]; MRM3 (BioGRID) [PMID 33961781]; MRPL1 (IntAct/BioGRID) [PMID 26496610, 33961781]; MRPL10 (IntAct/BioGRID) [PMID 25278503, 28514442, 28892042, 32737313, 33961781]; MRPL11 (IntAct/BioGRID) [PMID 25278503, 28892042, 32737313, 32877691, 33961781]; MRPL12 (IntAct/BioGRID) [PMID 28514442, 32737313, 33961781]; MRPL13 (IntAct/BioGRID) [PMID 25278503, 28892042, 32737313, 33961781]; MRPL14 (IntAct/BioGRID) [PMID 22939629, 25278503, 28892042, 32737313]; MRPL15 (IntAct/BioGRID) [PMID 25278503, 28892042, 32737313, 33961781]; MRPL16 (IntAct/BioGRID) [PMID 25278503, 28892042, 32737313, 33961781]; MRPL17 (IntAct/BioGRID) [PMID 25278503, 28892042, 32737313, 33961781]; MRPL18 (IntAct/BioGRID) [PMID 25278503, 28892042, 33961781]; MRPL19 (IntAct/BioGRID) [PMID 25278503, 28892042, 32737313, 33961781]; MRPL2 (IntAct/BioGRID) [PMID 25278503, 28892042, 32737313, 33961781]; MRPL20 (IntAct/BioGRID) [PMID 25278503, 28892042, 32737313, 33961781]; MRPL21 (IntAct/BioGRID) [PMID 25278503, 28892042, 32737313, 33961781]; MRPL22 (IntAct/BioGRID) [PMID 25278503, 28892042, 33961781]; MRPL23 (IntAct/BioGRID) [PMID 25278503, 28892042, 32737313, 33961781]; MRPL24 (IntAct/BioGRID) [PMID 25278503, 28892042, 32737313, 33961781]; MRPL27 (IntAct/BioGRID) [PMID 25278503, 28892042, 32737313, 33961781].
MRPL53 interacts with MRPL28 (IntAct/BioGRID) [PMID 25278503, 28892042, 32737313, 33961781]; MRPL3 (IntAct/BioGRID) [PMID 25278503, 28892042, 32737313, 33961781]; MRPL30 (IntAct/BioGRID) [PMID 25278503, 28892042, 32737313, 33961781]; MRPL32 (IntAct/BioGRID) [PMID 25278503, 28892042, 32737313, 33961781]; MRPL33 (IntAct/BioGRID) [PMID 25278503, 28892042, 32737313, 33961781]; MRPL34 (IntAct/BioGRID) [PMID 25278503, 28892042, 32737313, 33961781]; MRPL35 (IntAct/BioGRID) [PMID 25278503, 28892042, 32737313, 33961781]; MRPL36 (IntAct) [PMID 25278503, 28892042, 32737313]; MRPL37 (IntAct/BioGRID) [PMID 25278503, 28892042, 32737313, 33961781]; MRPL38 (IntAct/BioGRID) [PMID 25278503, 28892042, 32737313, 33961781]; MRPL39 (IntAct/BioGRID) [PMID 25278503, 28892042, 32737313, 33961781]; MRPL4 (IntAct/BioGRID) [PMID 25278503, 26186194, 28514442, 28892042, 32737313, 33961781]; MRPL40 (IntAct/BioGRID) [PMID 25278503, 28892042, 32737313, 33961781]; MRPL41 (IntAct/BioGRID) [PMID 25278503, 28892042, 32737313, 33961781]; MRPL42 (IntAct/BioGRID) [PMID 25278503, 28892042, 32737313, 33961781]; MRPL43 (IntAct/BioGRID) [PMID 25278503, 28892042, 32737313, 33961781]; MRPL44 (IntAct/BioGRID) [PMID 25278503, 28892042, 32737313, 33961781]; MRPL45 (IntAct/BioGRID) [PMID 25278503, 28892042, 32737313, 33961781]; MRPL46 (IntAct/BioGRID) [PMID 25278503, 28892042, 32737313, 33961781]; MRPL47 (IntAct/BioGRID) [PMID 25278503, 28892042, 32737313, 33961781]; MRPL48 (IntAct/BioGRID) [PMID 25278503, 28892042, 32737313, 33961781]; MRPL49 (IntAct/BioGRID) [PMID 25278503, 28892042, 32737313, 33961781]; MRPL50 (IntAct/BioGRID) [PMID 25278503, 26496610, 28514442, 28892042, 32737313, 33961781]; MRPL51 (IntAct/BioGRID) [PMID 25278503, 28892042, 32737313, 33961781]; MRPL52 (IntAct/BioGRID) [PMID 25278503, 28892042, 33961781].
MRPL53 interacts with MRPL54 (IntAct/BioGRID) [PMID 28892042, 32737313, 33961781]; MRPL55 (IntAct/BioGRID) [PMID 28892042, 32737313, 33961781]; MRPL57 (IntAct/BioGRID) [PMID 25278503, 28892042, 32737313, 33961781]; MRPL58 (IntAct/BioGRID) [PMID 25278503, 28892042, 32737313, 32877691, 33961781]; MRPL9 (IntAct/BioGRID) [PMID 25278503, 26496610, 28892042, 32737313, 33961781]; MRPS10 (IntAct) [PMID 32737313]; MRPS11 (IntAct) [PMID 32737313]; MRPS12 (IntAct/BioGRID) [PMID 32737313, 32877691]; MRPS14 (IntAct) [PMID 32737313]; MRPS15 (IntAct) [PMID 32737313]; MRPS16 (IntAct) [PMID 32737313]; MRPS17 (IntAct) [PMID 32737313]; MRPS18A (IntAct/BioGRID) [PMID 25278503, 28892042, 32737313, 33961781]; MRPS18B (IntAct) [PMID 32737313]; MRPS18C (IntAct) [PMID 32737313]; MRPS2 (IntAct) [PMID 32737313]; MRPS21 (IntAct) [PMID 32737313]; MRPS22 (IntAct) [PMID 32737313]; MRPS23 (IntAct) [PMID 32737313]; MRPS24 (IntAct) [PMID 32737313]; MRPS25 (IntAct) [PMID 32737313]; MRPS26 (IntAct/BioGRID) [PMID 32737313, 32877691]; MRPS27 (IntAct) [PMID 32737313]; MRPS28 (IntAct/BioGRID) [PMID 22939629, 32737313]; MRPS30 (IntAct/BioGRID) [PMID 25278503, 26186194, 28514442, 28892042, 32737313, 33961781].
MRPL53 interacts with MRPS31 (IntAct) [PMID 32737313]; MRPS33 (IntAct) [PMID 32737313]; MRPS34 (IntAct) [PMID 32737313]; MRPS35 (IntAct) [PMID 32737313]; MRPS5 (IntAct) [PMID 32737313]; MRPS6 (IntAct) [PMID 32737313]; MRPS7 (IntAct) [PMID 32737313]; MRPS9 (IntAct) [PMID 32737313]; MRRF (BioGRID) [PMID 22939629, 32877691]; MSI1 (BioGRID) [PMID 33961781]; MTERF3 (BioGRID) [PMID 32877691]; MTG1 (BioGRID) [PMID 32877691]; MTIF2 (BioGRID) [PMID 32877691, 33961781]; MTIF3 (BioGRID) [PMID 32877691]; MTRES1 (BioGRID) [PMID 27499296, 32877691]; MTRF1 (BioGRID) [PMID 32877691]; MTRF1L (BioGRID) [PMID 32877691]; MTRFR (BioGRID) [PMID 32877691]; MYC (IntAct/BioGRID) [PMID 21150319, 35013218]; MYCN (BioGRID) [PMID 35013218]; NABP2 (BioGRID) [PMID 22939629]; NDUFAB1 (IntAct) [PMID 28892042]; NDUFS3 (BioGRID) [PMID 27499296]; NEURL4 (BioGRID) [PMID 33961781]; NFKBID (IntAct/BioGRID) [PMID 32296183].
MRPL53 interacts with NGRN (BioGRID) [PMID 32877691]; NPM1 (BioGRID) [PMID 23402259]; OXA1L (BioGRID) [PMID 33961781]; PAX6 (IntAct/BioGRID) [PMID 32296183]; PCBP4 (BioGRID) [PMID 33961781]; PDK1 (IntAct/BioGRID) [PMID 29568061]; PFN1 (BioGRID) [PMID 22939629]; PLEKHA4 (BioGRID) [PMID 31091453]; PMPCA (BioGRID) [PMID 32877691]; PMPCB (BioGRID) [PMID 32877691]; PPIB (BioGRID) [PMID 22939629]; PPIF (BioGRID) [PMID 22939629]; PQBP1 (BioGRID) [PMID 22939629]; PRKCI (IntAct/BioGRID) [PMID 31980649]; PRKCZ (IntAct/BioGRID) [PMID 29491746, 31980649]; PTCD3 (IntAct) [PMID 32737313]; RARA (BioGRID) [PMID 23402259]; RASA1 (IntAct/BioGRID) [PMID 31980649]; RBM27 (BioGRID) [PMID 22939629]; RBMS1 (BioGRID) [PMID 22939629]; RC3H1 (BioGRID) [PMID 30209976]; RFX5 (BioGRID) [PMID 22939629]; RIDA (BioGRID) [PMID 22939629]; RPL36AL (BioGRID) [PMID 33961781]; RPL38 (BioGRID) [PMID 22939629].
MRPL53 interacts with RPS10P5 (BioGRID) [PMID 22939629]; RPS19 (BioGRID) [PMID 22939629]; RPS28 (BioGRID) [PMID 22939629]; RPUSD4 (BioGRID) [PMID 32877691]; RRBP1 (BioGRID) [PMID 22939629]; RYBP (BioGRID) [PMID 33961781]; S100P (BioGRID) [PMID 33961781]; SBDS (BioGRID) [PMID 22939629]; SCO2 (BioGRID) [PMID 22939629]; SLIRP (BioGRID) [PMID 32877691]; SMARCB1 (IntAct/BioGRID) [PMID 32296183]; SNRNP70 (BioGRID) [PMID 29802200]; SNRPC (BioGRID) [PMID 22939629]; SNX3 (BioGRID) [PMID 22939629]; SPR (BioGRID) [PMID 22939629]; SSBP1 (BioGRID) [PMID 32877691]; SSX2IP (IntAct/BioGRID) [PMID 25416956, 27107012]; STK10 (BioGRID) [PMID 33961781]; STX7 (BioGRID) [PMID 22939629]; SUGP1 (BioGRID) [PMID 22939629]; TACO1 (BioGRID) [PMID 32877691]; TAGLN (BioGRID) [PMID 22939629]; TAX1BP1 (IntAct/BioGRID) [PMID 25416956]; TBL2 (BioGRID) [PMID 22939629]; TBRG4 (BioGRID) [PMID 32877691].
MRPL53 interacts with TFAM (BioGRID) [PMID 32877691]; THAP1 (IntAct/BioGRID) [PMID 32296183]; THY1 (BioGRID) [PMID 22939629]; TIAL1 (BioGRID) [PMID 22939629]; TIMM44 (BioGRID) [PMID 22939629]; TPX2 (BioGRID) [PMID 22939629]; TRIM67 (BioGRID) [PMID 36215168]; TRMT61B (IntAct/BioGRID) [PMID 29568061]; TRUB2 (BioGRID) [PMID 32877691]; TSFM (BioGRID) [PMID 32877691]; TTK (BioGRID) [PMID 36736316]; TUFM (BioGRID) [PMID 32877691]; UBE2I (BioGRID) [PMID 22939629]; UBE2L3 (BioGRID) [PMID 22939629]; UBE4B (BioGRID) [PMID 22939629]; UBL4A (BioGRID) [PMID 22939629]; USP44 (IntAct/BioGRID) [PMID 19615732]; VDAC3 (BioGRID) [PMID 22939629]; WDR5 (BioGRID) [PMID 33022573]; XPNPEP3 (BioGRID) [PMID 27499296]; YBX1 (IntAct) [PMID 22118625]; ZC3H11A (BioGRID) [PMID 22939629]; ZRANB1 (BioGRID) [PMID 35944360].
MRPL53 is in a complex with DAP3 (CORUM) [PMID 14681386]; GADD45GIP1 (IntAct) [PMID 14681455, 25838379, 26789594, 27023846]; KGD4 (CORUM) [PMID 14681386]; LACTB (CORUM) [PMID 14681386]; MRPL1 (IntAct/CORUM) [PMID 14681386, 14681455, 25838379, 26789594, 27023846]; MRPL10 (IntAct/CORUM) [PMID 14681386, 14681455, 25838379, 26789594, 27023846]; MRPL11 (IntAct/CORUM) [PMID 14681386, 14681455, 25838379, 26789594, 27023846]; MRPL12 (IntAct/CORUM) [PMID 14681386, 14681455, 25838379, 26789594, 27023846]; MRPL13 (IntAct/CORUM) [PMID 14681386, 14681455, 25838379, 26789594, 27023846]; MRPL14 (IntAct/CORUM) [PMID 14681386, 14681455, 25838379, 26789594, 27023846]; MRPL15 (IntAct/CORUM) [PMID 14681386, 14681455, 25838379, 26789594, 27023846]; MRPL16 (IntAct/CORUM) [PMID 14681386, 14681455, 25838379, 26789594, 27023846]; MRPL17 (IntAct/CORUM) [PMID 14681386, 14681455, 25838379, 26789594, 27023846]; MRPL18 (IntAct/CORUM) [PMID 14681386, 14681455, 25838379, 26789594, 27023846]; MRPL19 (IntAct/CORUM) [PMID 14681386, 14681455, 25838379, 26789594, 27023846]; MRPL2 (IntAct/CORUM) [PMID 14681386, 14681455, 25838379, 26789594, 27023846]; MRPL20 (IntAct/CORUM) [PMID 14681386, 14681455, 25838379, 26789594, 27023846]; MRPL21 (IntAct/CORUM) [PMID 14681386, 14681455, 25838379, 26789594, 27023846]; MRPL22 (IntAct/CORUM) [PMID 14681386, 14681455, 25838379, 26789594, 27023846]; MRPL23 (IntAct/CORUM) [PMID 14681386, 14681455, 25838379, 26789594, 27023846]; MRPL24 (IntAct/CORUM) [PMID 14681386, 14681455, 25838379, 26789594, 27023846]; MRPL27 (IntAct/CORUM) [PMID 14681386, 14681455, 25838379, 26789594, 27023846]; MRPL28 (IntAct/CORUM) [PMID 14681386, 14681455, 25838379, 26789594, 27023846]; MRPL3 (IntAct/CORUM) [PMID 14681386, 14681455, 25838379, 26789594, 27023846]; MRPL30 (IntAct/CORUM) [PMID 14681386, 14681455, 25838379, 26789594, 27023846].
MRPL53 is in a complex with MRPL32 (IntAct/CORUM) [PMID 14681386, 14681455, 25838379, 26789594, 27023846]; MRPL33 (IntAct/CORUM) [PMID 14681386, 14681455, 25838379, 26789594, 27023846]; MRPL34 (IntAct/CORUM) [PMID 14681386, 14681455, 25838379, 26789594, 27023846]; MRPL35 (IntAct/CORUM) [PMID 14681386, 14681455, 25838379, 26789594, 27023846]; MRPL36 (IntAct/CORUM) [PMID 14681386, 14681455, 25838379, 26789594, 27023846]; MRPL37 (IntAct/CORUM) [PMID 14681386, 14681455, 25838379, 26789594, 27023846]; MRPL38 (IntAct/CORUM) [PMID 14681386, 14681455, 25838379, 26789594, 27023846]; MRPL39 (IntAct/CORUM) [PMID 14681386, 14681455, 25838379, 26789594, 27023846]; MRPL4 (IntAct/CORUM) [PMID 14681386, 14681455, 25838379, 26789594, 27023846]; MRPL40 (IntAct/CORUM) [PMID 14681386, 14681455, 25838379, 26789594, 27023846]; MRPL41 (IntAct/CORUM) [PMID 14681386, 14681455, 25838379, 26789594, 27023846]; MRPL42 (IntAct/CORUM) [PMID 14681386, 14681455, 25838379, 26789594, 27023846]; MRPL43 (IntAct/CORUM) [PMID 14681386, 14681455, 25838379, 26789594, 27023846]; MRPL44 (IntAct/CORUM) [PMID 14681386, 14681455, 25838379, 26789594, 27023846]; MRPL45 (IntAct/CORUM) [PMID 14681386, 14681455, 25838379, 26789594, 27023846]; MRPL46 (IntAct/CORUM) [PMID 14681386, 14681455, 25838379, 26789594, 27023846]; MRPL47 (IntAct/CORUM) [PMID 14681386, 14681455, 25838379, 26789594, 27023846]; MRPL48 (IntAct/CORUM) [PMID 14681386, 14681455, 25838379, 26789594, 27023846]; MRPL49 (IntAct/CORUM) [PMID 14681386, 14681455, 25838379, 26789594, 27023846]; MRPL50 (IntAct/CORUM) [PMID 14681386, 14681455, 25838379, 26789594, 27023846]; MRPL51 (IntAct/CORUM) [PMID 14681386, 14681455, 25838379, 26789594, 27023846]; MRPL52 (IntAct/CORUM) [PMID 14681386, 14681455, 25838379, 26789594, 27023846]; MRPL54 (IntAct/CORUM) [PMID 14681386, 14681455, 25838379, 26789594, 27023846]; MRPL55 (IntAct/CORUM) [PMID 14681386, 14681455, 25838379, 26789594, 27023846]; MRPL57 (IntAct) [PMID 14681455, 25838379, 26789594, 27023846].
MRPL53 is in a complex with MRPL58 (IntAct) [PMID 14681455, 25838379, 26789594, 27023846]; MRPL9 (IntAct/CORUM) [PMID 14681386, 14681455, 25838379, 26789594, 27023846]; MRPS10 (CORUM) [PMID 14681386]; MRPS11 (CORUM) [PMID 14681386]; MRPS12 (CORUM) [PMID 14681386]; MRPS14 (CORUM) [PMID 14681386]; MRPS15 (CORUM) [PMID 14681386]; MRPS16 (CORUM) [PMID 14681386]; MRPS17 (CORUM) [PMID 14681386]; MRPS18A (IntAct/CORUM) [PMID 14681386, 14681455, 25838379, 26789594, 27023846]; MRPS18B (CORUM) [PMID 14681386]; MRPS18C (CORUM) [PMID 14681386]; MRPS2 (CORUM) [PMID 14681386]; MRPS21 (CORUM) [PMID 14681386]; MRPS22 (CORUM) [PMID 14681386]; MRPS23 (CORUM) [PMID 14681386]; MRPS24 (CORUM) [PMID 14681386]; MRPS25 (CORUM) [PMID 14681386]; MRPS26 (CORUM) [PMID 14681386]; MRPS27 (CORUM) [PMID 14681386]; MRPS28 (CORUM) [PMID 14681386]; MRPS30 (IntAct/CORUM) [PMID 14681386, 14681455, 25838379, 26789594, 27023846]; MRPS31 (CORUM) [PMID 14681386]; MRPS33 (CORUM) [PMID 14681386]; MRPS34 (CORUM) [PMID 14681386].
MRPL53 is in a complex with MRPS35 (CORUM) [PMID 14681386]; MRPS5 (CORUM) [PMID 14681386]; MRPS6 (CORUM) [PMID 14681386]; MRPS7 (CORUM) [PMID 14681386]; MRPS9 (CORUM) [PMID 14681386].